BoneMarrow_Croonquist03_50genes_StromaIL6
Homo sapiens, GeneSigDB

Table 2.Top 50 of 87 most differentially expressed genes in a comparison of stroma stimulation and IL-6 response IGF indicates insulin-like growth factor; GABA  ?-aminobutyric acid.

Tissue: Bone Marrow
Study organism: Human
Platform: affy_HG-U95Av2
Source paper: PMID 12791645, Table21

Genes (44):
FOS, SPTBN1, IGFBP7, MICAL2, NNMT, COL1A2, GABBR2, CXCL2, TPM2, COL6A1, THBS2, DUSP1, ACTA2, CCN2, IGFBP3, IER3, IL6, SULF1, TGFBI, ANKRD17, SPARC, NR4A2, RGS1, LAMA4, NCF1,
VCAN, NOTCH3, COL6A3, TPM1, CDC6, RGS2, CCL4, RPS4Y1, TGM2, TMSB4X, NFKBIA, FOSB, SERPINE1, FSCN1, GATM, MYOF, CCL3, LOX, LOXL1
